ciliary neurotrophic factor receptor activity (GO:0004897)
Homo sapiens, miEAA, GO Annotations indirect mature

microRNAs (233):
hsa-miR-3614-3p, hsa-miR-21-5p, hsa-miR-30e-5p, hsa-miR-103a-2-5p, hsa-miR-32-5p, hsa-miR-4635, hsa-miR-144-3p, hsa-miR-3927-5p, hsa-miR-519d-5p, hsa-miR-5695, hsa-miR-3120-3p, hsa-miR-4738-3p, hsa-miR-92a-3p, hsa-miR-4766-3p, hsa-miR-124-3p, hsa-miR-548ae-3p, hsa-miR-3941, hsa-miR-4438, hsa-miR-653-5p, hsa-miR-499a-3p, hsa-miR-1277-5p, hsa-miR-451a, hsa-miR-362-3p, hsa-miR-1252-3p, hsa-miR-128-3p,
hsa-miR-5706, hsa-miR-23a-3p, hsa-miR-548c-5p, hsa-miR-4418, hsa-miR-1292-3p, hsa-miR-192-5p, hsa-let-7i-5p, hsa-miR-548h-5p, hsa-miR-212-3p, hsa-miR-520f-3p, hsa-miR-1537-3p, hsa-miR-4782-5p, hsa-miR-6083, hsa-miR-329-3p, hsa-miR-4501, hsa-miR-4638-5p, hsa-miR-6747-3p, hsa-miR-548aq-3p, hsa-miR-6864-5p, hsa-miR-548x-3p, hsa-miR-6807-5p, hsa-miR-4793-5p, hsa-miR-4695-3p, hsa-miR-548ab, hsa-miR-5582-3p,
hsa-miR-4789-5p, hsa-miR-4753-3p, hsa-miR-1-3p, hsa-miR-548as-5p, hsa-miR-1307-3p, hsa-miR-367-3p, hsa-miR-1915-3p, hsa-miR-548ap-5p, hsa-miR-27a-3p, hsa-miR-215-5p, hsa-miR-4330, hsa-miR-8054, hsa-miR-4785, hsa-miR-548j-3p, hsa-miR-3658, hsa-miR-3177-5p, hsa-miR-548aj-3p, hsa-miR-511-3p, hsa-miR-3619-3p, hsa-miR-516b-5p, hsa-miR-223-3p, hsa-miR-6821-3p, hsa-miR-1277-3p, hsa-miR-7151-3p, hsa-miR-590-3p,
hsa-miR-20b-3p, hsa-miR-331-5p, hsa-miR-190a-3p, hsa-miR-7156-3p, hsa-miR-5011-5p, hsa-miR-126-5p, hsa-miR-4804-5p, hsa-miR-4729, hsa-let-7b-5p, hsa-miR-335-5p, hsa-miR-125b-5p, hsa-miR-219a-1-3p, hsa-miR-548ae-5p, hsa-miR-27b-3p, hsa-miR-5589-3p, hsa-miR-548b-5p, hsa-miR-202-3p, hsa-miR-6890-3p, hsa-miR-6074, hsa-miR-302c-3p, hsa-miR-6809-3p, hsa-miR-30b-5p, hsa-miR-34a-5p, hsa-miR-6764-5p, hsa-miR-4650-3p,
hsa-miR-2355-3p, hsa-miR-615-3p, hsa-miR-3942-5p, hsa-miR-548aq-5p, hsa-miR-548ay-5p, hsa-let-7d-5p, hsa-miR-6507-3p, hsa-miR-548ay-3p, hsa-miR-548a-5p, hsa-miR-3908, hsa-miR-142-3p, hsa-miR-216a-3p, hsa-miR-510-3p, hsa-let-7c-5p, hsa-miR-6820-3p, hsa-miR-30a-5p, hsa-miR-3681-3p, hsa-miR-548bb-5p, hsa-miR-892a, hsa-miR-4304, hsa-miR-8485, hsa-miR-6509-5p, hsa-miR-519e-5p, hsa-miR-4703-5p, hsa-miR-548ak,
hsa-miR-5688, hsa-miR-548i, hsa-miR-548av-5p, hsa-miR-7852-3p, hsa-miR-513a-5p, hsa-miR-548am-5p, hsa-miR-4722-3p, hsa-miR-221-5p, hsa-miR-26b-3p, hsa-miR-92b-3p, hsa-miR-3137, hsa-miR-526b-5p, hsa-miR-548k, hsa-miR-6840-3p, hsa-miR-134-5p, hsa-miR-559, hsa-miR-3164, hsa-miR-340-5p, hsa-miR-603, hsa-miR-4328, hsa-miR-184, hsa-miR-451b, hsa-miR-5197-5p, hsa-miR-509-3-5p, hsa-miR-4760-3p,
hsa-miR-3118, hsa-miR-570-3p, hsa-miR-4529-5p, hsa-miR-548y, hsa-miR-5697, hsa-miR-34b-3p, hsa-miR-4678, hsa-let-7e-5p, hsa-miR-4795-3p, hsa-miR-708-5p, hsa-miR-548o-5p, hsa-miR-548l, hsa-miR-495-3p, hsa-miR-223-5p, hsa-miR-4768-5p, hsa-miR-6867-5p, hsa-miR-619-5p, hsa-let-7g-5p, hsa-miR-4726-3p, hsa-miR-1184, hsa-miR-488-5p, hsa-miR-8060, hsa-miR-6833-3p, hsa-miR-5003-3p, hsa-miR-335-3p,
hsa-miR-4473, hsa-miR-34c-5p, hsa-miR-2052, hsa-miR-25-3p, hsa-miR-125a-5p, hsa-miR-548w, hsa-miR-4661-5p, hsa-let-7c-3p, hsa-miR-548ad-5p, hsa-miR-30d-5p, hsa-miR-512-3p, hsa-miR-1303, hsa-miR-1304-3p, hsa-miR-6727-3p, hsa-miR-548d-5p, hsa-let-7a-5p, hsa-miR-190a-5p, hsa-miR-5680, hsa-miR-190b-5p, hsa-miR-4252, hsa-miR-4778-5p, hsa-miR-4804-3p, hsa-miR-30c-5p, hsa-miR-6741-3p, hsa-miR-3924,
hsa-miR-203a-3p, hsa-miR-98-5p, hsa-miR-4272, hsa-miR-132-3p, hsa-miR-3692-3p, hsa-miR-449b-3p, hsa-miR-548am-3p, hsa-miR-548p, hsa-miR-548au-5p, hsa-miR-4720-3p, hsa-miR-6126, hsa-miR-4284, hsa-miR-548at-3p, hsa-miR-548ar-5p, hsa-miR-6790-3p, hsa-miR-6073, hsa-miR-548ah-3p, hsa-miR-26b-5p, hsa-miR-1296-5p, hsa-miR-4458, hsa-miR-630, hsa-miR-4500, hsa-miR-363-3p, hsa-miR-548j-5p, hsa-let-7f-5p,
hsa-miR-493-3p, hsa-miR-101-3p, hsa-miR-6504-3p, hsa-miR-7-2-3p, hsa-miR-509-5p, hsa-miR-676-3p, hsa-miR-7-1-3p, hsa-miR-515-5p
